# GO0060335 positive regulation of interferon gamma mediated signaling pathway

Organism: Homo sapiens
Source: miEAA, miRWalk GO mature

microRNAs (6):
- hsa-miR-30c-5p
- hsa-miR-205-5p
- hsa-miR-26b-5p
- hsa-miR-125b-5p
- hsa-miR-10a-5p
- hsa-miR-96-5p
